fructose 1,6-bisphosphate 1-phosphatase activity
Escherichia coli K-12, Gene Ontology annotations

Catalysis of the reaction: D-fructose 1,6-bisphosphate + H2O = D-fructose 6-phosphate + phosphate.

Identifier: GO:0042132
Parent terms: is a sugar-phosphatase activity
Aspect: molecular function
Evidence codes: EXP inferred from experiment; IBA biological aspect of ancestor; IDA direct assay; IEA electronic annotation

Genes annotated directly (3):
- fbp (fructose-1,6-bisphosphatase 1): enables, IDA PMID:11825604; EXP PMID:16670087; EXP PMID:6327623; IEA; 1 more
- glpX (fructose-1,6-bisphosphatase 2): enables, IDA PMID:10986273; EXP PMID:19073594; IEA; IBA
- yggF (fructose 1,6-bisphosphatase YggF): enables, IDA PMID:19073594; IEA; IBA
